Set: steroidogenesis
Species: Homo sapiens
Database: Harmonizome dataset GeneRIF Biological Term Annotations
Description: The chemical reactions and pathways resulting in the formation of steroids, compounds with a 1,2,cyclopentanoperhydrophenanthrene nucleus; includes de novo formation and steroid interconversion by modification. (Gene Ontology, GO_0006694)
Set type: biological term
Association: gene-biological term associations from literature-supported statements describing functions of genes
Measurement: association by literature curation

Genes (57):
- INHBA (inhibin subunit beta A)
- INHBC (inhibin subunit beta C)
- CYP11B1 (cytochrome P450 family 11 subfamily B member 1)
- SMAD3 (SMAD family member 3)
- RARRES2 (retinoic acid receptor responder 2)
- STARD3 (StAR related lipid transfer domain containing 3)
- NAMPT (nicotinamide phosphoribosyltransferase)
- CYP11A1 (cytochrome P450 family 11 subfamily A member 1)
- NR0B1 (nuclear receptor subfamily 0 group B member 1)
- NR4A2 (nuclear receptor subfamily 4 group A member 2)
- JAK2 (Janus kinase 2)
- INHBE (inhibin subunit beta E)
- WNT4 (Wnt family member 4)
- VIM (vimentin)
- DHCR24 (24-dehydrocholesterol reductase)
- ADIPOR1 (adiponectin receptor 1)
- SRA1 (steroid receptor RNA activator 1)
- STAR (steroidogenic acute regulatory protein)
- ADIPOR2 (adiponectin receptor 2)
- NR4A1 (nuclear receptor subfamily 4 group A member 1)
- IGFBP4 (insulin like growth factor binding protein 4)
- ADIPOQ (adiponectin, C1Q and collagen domain containing)
- NR5A1 (nuclear receptor subfamily 5 group A member 1)
- TIMM50 (translocase of inner mitochondrial membrane 50)
- AMH (anti-Mullerian hormone)
- AKAP1 (A-kinase anchoring protein 1)
- IGF2 (insulin like growth factor 2)
- IGFBP1 (insulin like growth factor binding protein 1)
- YAP1 (Yes1 associated transcriptional regulator)
- CRH (corticotropin releasing hormone)
- MGARP (mitochondria localized glutamic acid rich protein)
- HSD17B11 (hydroxysteroid 17-beta dehydrogenase 11)
- POR (cytochrome p450 oxidoreductase)
- GSTA3 (glutathione S-transferase alpha 3)
- NPPB (natriuretic peptide B)
- OPA1 (OPA1 mitochondrial dynamin like GTPase)
- TNF (tumor necrosis factor)
- RNF31 (ring finger protein 31)
- GSTA4 (glutathione S-transferase alpha 4)
- GSTA2 (glutathione S-transferase alpha 2)
- INHA (inhibin subunit alpha)
- INHBB (inhibin subunit beta B)
- NR5A2 (nuclear receptor subfamily 5 group A member 2)
- CYP17A1 (cytochrome P450 family 17 subfamily A member 1)
- SOAT1 (sterol O-acyltransferase 1)
- TGFB1 (transforming growth factor beta 1)
- PITX1 (paired like homeodomain 1)
- TLR2 (toll like receptor 2)
- SRD5A2 (steroid 5 alpha-reductase 2)
- CGA (glycoprotein hormones, alpha polypeptide)
- DKK3 (dickkopf Wnt signaling pathway inhibitor 3)
- MRAP (melanocortin 2 receptor accessory protein)
- GSTA1 (glutathione S-transferase alpha 1)
- IGF1 (insulin like growth factor 1)
- SREBF1 (sterol regulatory element binding transcription factor 1)
- TLR4 (toll like receptor 4)
- POMC (proopiomelanocortin)
